# MARK4 (microtubule affinity regulating kinase 4)

Organism: Homo sapiens
Source: KEA3, BioGRID 2021 library
Content: binding partners from BioGRID

Interacting proteins (55):
- ACTA1 (actin alpha 1, skeletal muscle)
- APLNR (apelin receptor)
- ARHGEF2 (Rho/Rac guanine nucleotide exchange factor 2)
- CDC42 (cell division cycle 42)
- CYFIP1 (cytoplasmic FMR1 interacting protein 1)
- CYFIP2 (cytoplasmic FMR1 interacting protein 2)
- DOCK7 (dedicator of cytokinesis 7)
- HGS (hepatocyte growth factor-regulated tyrosine kinase substrate)
- HNRNPK (heterogeneous nuclear ribonucleoprotein K)
- HSPA4 (heat shock protein family A (Hsp70) member 4)
- KCTD20 (potassium channel tetramerization domain containing 20)
- KHDRBS3 (KH RNA binding domain containing, signal transduction associated 3)
- KRT31 (keratin 31)
- KRT40 (keratin 40)
- MANSC1 (MANSC domain containing 1)
- MAP2 (microtubule associated protein 2)
- MAP4 (microtubule associated protein 4)
- MAPT (microtubule associated protein tau)
- MARK2 (microtubule affinity regulating kinase 2)
- MED20 (mediator complex subunit 20)
- MTCL1 (microtubule crosslinking factor 1)
- MTCL2 (microtubule crosslinking factor 2)
- MTUS2 (microtubule associated scaffold protein 2)
- MYBBP1A (MYB binding protein 1a)
- MYH10 (myosin heavy chain 10)
- MYH9 (myosin heavy chain 9)
- MYO18A (myosin XVIIIA)
- NEDD4 (NEDD4 E3 ubiquitin protein ligase)
- NLRP3 (NLR family pyrin domain containing 3)
- NOTCH2NLA (notch 2 N-terminal like A)
- ODF2 (outer dense fiber of sperm tails 2)
- PARD6A (par-6 family cell polarity regulator alpha)
- PNMA1 (PNMA family member 1)
- PNMA2 (PNMA family member 2)
- PPP2CB (protein phosphatase 2 catalytic subunit beta)
- PPP2R1A (protein phosphatase 2 scaffold subunit Aalpha)
- PRKAA1 (protein kinase AMP-activated catalytic subunit alpha 1)
- PRKCI (protein kinase C iota)
- PRNP (prion protein (Kanno blood group))
- PSMC3 (proteasome 26S subunit, ATPase 3)
- PTBP1 (polypyrimidine tract binding protein 1)
- RNF41 (ring finger protein 41)
- RPIA (ribose 5-phosphate isomerase A)
- RPTOR (regulatory associated protein of MTOR complex 1)
- SMARCA4 (SWI/SNF related BAF chromatin remodeling complex subunit ATPase 4)
- STK11 (serine/threonine kinase 11)
- TRIM25 (tripartite motif containing 25)
- TRIM66 (tripartite motif containing 66)
- TUBA1A (tubulin alpha 1a)
- TUBB (tubulin beta class I)
- TUBG1 (tubulin gamma 1)
- USP21 (ubiquitin specific peptidase 21)
- USP7 (ubiquitin specific peptidase 7)
- USP9X (ubiquitin specific peptidase 9 X-linked)
- YWHAH (tyrosine 3-monooxygenase/tryptophan 5-monooxygenase activation protein eta)
